# negative regulation of intrinsic apoptotic signaling pathway in response to osmotic stress by p53 class mediator

Organism: Rattus norvegicus
Source: Gene Ontology annotations
Aspect: biological process
Evidence codes: ISO sequence orthology

Any process that stops, prevents or reduces the frequency, rate or extent of intrinsic apoptotic signaling pathway in response to osmotic stress by p53 class mediator.

Genes annotated directly (1):
- Bdkrb2 (bradykinin receptor B2): acts upstream of or within, ISO

Identifier: GO:1902239
Synonyms: down regulation of intrinsic apoptotic signaling pathway in response to osmotic stress by p53 class mediator; down-regulation of intrinsic apoptotic signaling pathway in response to osmotic stress by p53 class mediator; downregulation of intrinsic apoptotic signaling pathway in response to osmotic stress by p53 class mediator
Parent terms: is a negative regulation of intrinsic apoptotic signaling pathway in response to osmotic stress; is a regulation of intrinsic apoptotic signaling pathway in response to osmotic stress by p53 class mediator; is a negative regulation of intrinsic apoptotic signaling pathway by p53 class mediator
Regulates: negatively regulates intrinsic apoptotic signaling pathway in response to osmotic stress by p53 class mediator
